Organism: Mus musculus
Source: Rat Genome Database disease ontology annotations
Evidence codes: IDA direct assay; IEP expression pattern; IMP mutant phenotype; ISO sequence orthology

Genes annotated directly (253):
- Nos1: ISO PMID:23806217; ISO PMID:26607632
- Il10: treatment, ISO PMID:24053818
- Fgfr1: ISO PMID:8858623
- Il1b: IDA PMID:22284622; ISO PMID:23147509
- Ikbkb: treatment, ISO PMID:24261295
- Sgk1: ISO PMID:15046873
- Ocln: treatment, ISO PMID:28396190
- Sod1: ISO from CTD PMID:12629175 | treatment, ISO PMID:17110031; ISO PMID:21531066
- Nox1: ameliorates, ISO PMID:25617620
- Cdkn2a: IEP PMID:11438580
- Hdac5: disease progression, ISO PMID:28230854
- Grin2a: ISO PMID:23212166 | ameliorates, IMP PMID:30885791; ISO PMID:30885791 | treatment, ISO PMID:12932824
- Jak1: ISO PMID:10756075
- Ilk: ISO from CTD PMID:15472100
- Bbc3 (BCL2 binding component 3): ISO PMID:12913114
- Parl (presenilin associated, rhomboid-like): severity, IMP PMID:23921894
- Fgfr2: treatment, ISO PMID:22432030
- Dusp16: ISO PMID:23280045
- Shh: ISO PMID:26607632
- Lcn2: ISO PMID:24916903; ISO PMID:29122651
- Ptafr: ISO PMID:17268849 | treatment, ISO PMID:8158141
- Cxcl12: ISO PMID:24924806
- Cd40lg: severity, IMP PMID:15795333
- Pdyn: ISO PMID:8914861
- Ucp2: treatment, ISO PMID:19772611
- Fmr1: ISO PMID:22817682
- Plau: ISO PMID:19952306; ISO PMID:21375013
- Nos3: ISO PMID:29298658 | treatment, ISO PMID:28944915; ISO PMID:29312485
- Entpd1 (ectonucleoside triphosphate diphosphohydrolase 1): ISO PMID:9634555
- Esr1: treatment, ISO PMID:24548484; ISO PMID:25098259
- Myb: ISO PMID:24828495
- Hnrnpab: treatment, ISO PMID:22366221
- Ptger4: ISO PMID:16437207
- Ltc4s: ISO PMID:19280718; ISO PMID:20456754
- Casp7: treatment, ISO PMID:25872160
- Bex3: ISO PMID:11124986
- Aqp4: treatment, ISO PMID:24773551; ISO PMID:28396190
- Tia1 (cytotoxic granule-associated RNA binding protein 1): ISO PMID:16055272
- Socs1: treatment, ISO PMID:33081480
- Map3k5: ISO PMID:23137546
- Kdm1a: ISO PMID:20542065
- Casp3: ISO PMID:21712070
- Mrtfa: disease progression, ISO PMID:28230854
- Ang: treatment, ISO PMID:30258350
- Nod2: IEP PMID:20863826
- Eif2s1 (eukaryotic translation initiation factor 2, subunit 1 alpha): IDA PMID:11520898; ISO PMID:10541873
- Robo4: ISO PMID:26764532
- Map2k4: ISO PMID:9195981
- Gp6: ameliorates, IMP PMID:34237320
- Ogg1: ISO PMID:14600440
- Bcl2l2: ISO PMID:10724126 | treatment, ISO PMID:12571640
- Igf1: severity, ISO PMID:25098324
- Eed: ISO PMID:24007266
- Nefh: ISO PMID:8726968
- Apoe: ISO PMID:19623195
- Optn: ISO PMID:24235151
- Glul: ISO PMID:21371894 | treatment, ISO PMID:21272618; ISO PMID:25365917; ISO PMID:27664163
- Bcl2: ISO PMID:18083315; ISO PMID:26607632 | treatment, ISO PMID:16732092
- Ccnh: ISO PMID:10501206
- Wnk4: ISO PMID:27798271
- Itpr1: ISO PMID:7500836
- Cd40: severity, IMP PMID:15795333
- Slc17a7: ISO PMID:23458738
- Adamts1 (ADAM metallopeptidase with thrombospondin type 1 motif 1): ISO PMID:16630594
- Sirt6: ISO PMID:23899523
- Bace1: ISO PMID:15120577
- Mt3: ISO PMID:10069533
- Htt: ISO PMID:12957494
- Ltbp1: treatment, ISO PMID:11720783
- Nrg1: ameliorates, ISO PMID:30206770 | treatment, ISO PMID:31560696
- Glrx: ISO PMID:10329397
- Tfpi: treatment, ISO PMID:18067952
- Lpar1: treatment, ISO PMID:17173873
- Kcnk2: ISO PMID:25062759 | severity, IMP PMID:15175651 | treatment, ISO PMID:24154701
- Il1rn: ISO PMID:15837124; ISO PMID:20412072
- Abcc6: ISO from ClinVar
- Mmp9: IMP PMID:16197500; ISO PMID:11592852 | treatment, ISO PMID:23046750; ISO PMID:24773551
- Camk2a: IEP PMID:12199152; ISO PMID:12951199
- Bnip3: ISO PMID:14972662
- Mcfd2 (multiple coagulation factor deficiency 2): ISO PMID:17610559
- Jak2: ISO PMID:23764464
- Sox2: ISO PMID:26607632
- Mtor: treatment, ISO PMID:30712471
- Mir126a: exacerbates, IMP PMID:28101763
- Ercc1: treatment, ISO PMID:19440222
- Mdm2: treatment, ISO PMID:24334056
- Ccl20: treatment, ISO PMID:19428685
- Jund: treatment, ISO PMID:9037518
- Gpx3: treatment, ISO PMID:30098076
- Adora1: ISO from CTD PMID:23437309
- Cldn5: treatment, ISO PMID:28396190
- Trpc6: IMP PMID:23043486 | treatment, ISO PMID:20811149; ISO PMID:23435869
- Mir375: ISO PMID:33519668
- Dbn1: ISO PMID:8583659
- Fto: IEP PMID:34413770; ISO PMID:32426101; ISO PMID:36479246
- Csf3: treatment, ISO PMID:12624302
- Casp8: ISO PMID:18096138 | treatment, ISO PMID:30148677
- Robo2 (roundabout guidance receptor 2): ISO PMID:27686659
- Ccl2: ISO PMID:7860708 | treatment, ISO PMID:21487414
- Mt2 (metallothionein 2): ISO PMID:10884303
- Smpd3: ISO PMID:24007266
- Sod2: ISO from CTD PMID:11333366 | treatment, ISO PMID:30716316
- Wnk2: ISO PMID:27798271
- Ccr6: ISO PMID:19428685
- Hnrnpa2b1: ISO PMID:20421594
- Plat (plasminogen activator, tissue): ISO PMID:15882815
- Fas: IMP PMID:10972965; ISO PMID:18410517 | treatment, ISO PMID:18981705; ISO PMID:30301943
- Creb1: ISO PMID:10077326
- Map4k1: treatment, ISO PMID:18382279; ISO PMID:18498770
- Cav1: IMP PMID:22007835 | treatment, ISO PMID:22007835
- Gad2: disease progression, ISO PMID:20659561
- Tnf: ISO PMID:11412877 | treatment, ISO PMID:24053818
- Hspa8: ISO PMID:9425004
- Bax: treatment, ISO PMID:21167243
- Parp1: ISO PMID:19840223 | treatment, ISO PMID:19840223
- Serpinf1: treatment, ISO PMID:18624913
- Ank1: ISO PMID:9202331
- Pawr: IEP PMID:11323519; ISO PMID:14705148
- Notch1 (notch 1): treatment, ISO PMID:30258350
- Ptpn5: ISO PMID:24198371 | severity, IMP PMID:24198371 | treatment, ISO PMID:24198371
- Slc17a8: ISO PMID:23458738
- Sema3e: disease progression, ISO PMID:30653356
- Lmna: ISO PMID:17683050
- Agt: ISO PMID:21934531
- Slc12a2: ISO PMID:27798271
- Serpine1: treatment, ISO PMID:26851971
- Bdnf: treatment, ISO PMID:33227709
- Ptpn13: ISO PMID:18096138
- Aifm1: IEP PMID:15087715; ISO PMID:14526224
- Pecam1: IEP PMID:22382321
- Rps6: ISO PMID:26556340
- Mmp2: ISO PMID:11592852 | treatment, ISO PMID:24828425
- Cbs: IMP PMID:22212488 | treatment, IMP PMID:22212488
- Nfkb1: ISO PMID:9158652
- Ireb2: treatment, ISO PMID:37839303
- Hspa5: treatment, ISO PMID:25632565
- Gatm: exacerbates, IMP PMID:24004504
- Slc17a6: ISO PMID:23458738
- Nrxn1: ISO PMID:12437578
- Kmt2a (lysine (K)-specific methyltransferase 2A): treatment, ISO PMID:34694864
- Ppp2r5e: treatment, ISO PMID:30712471
- Cab39: ISO PMID:27798271
- Grin2b: ISO PMID:23212166 | ameliorates, ISO PMID:30885791
- Chka: ISO PMID:16300643
- Ngfr: ISO PMID:11124986
- Got1: treatment, IDA PMID:21361730; ISO PMID:20145654; ISO PMID:24407245
- Ank2: ISO PMID:9202331
- Elane: treatment, ISO PMID:19168036
- Fadd: ISO PMID:18096138
- Ptger2: ISO PMID:16437207
- Cebpa: ISO PMID:9795105
- Kcnj10: ISO PMID:20833221
- Hif1a: ISO PMID:20417628 | treatment, ISO PMID:30258350
- Nrp1: ISO PMID:33675584
- Ercc6: ISO PMID:10437118
- Dusp1: ISO PMID:22197701
- Ifnb1: ameliorates, ISO PMID:12973019
- Madd: ISO PMID:12625816
- Ep300: ISO PMID:22196858 | disease progression, ISO PMID:28230854
- Nampt: treatment, ISO PMID:25603815; ISO PMID:28528966
- Adarb1: ISO PMID:16504947
- Gch1: treatment, ISO PMID:9920651
- Plxnd1: ameliorates, ISO PMID:30653356
- Ghsr: ISO PMID:17560544
- Nono: IEP PMID:29426953
- F12: IMP PMID:16533887 | treatment, ISO PMID:16533887
- Nefm: ISO PMID:8726968
- Nqo1: ISO PMID:28169530; ISO PMID:28552673 | treatment, ISO PMID:29017857
- Axin2: treatment, ISO PMID:31650542
- Nf1: ISO PMID:8820972
- Xrcc1: treatment, ISO PMID:19840223
- Coq7: severity, IMP PMID:20170652
- Hsf1: ISO PMID:26070787 | treatment, ISO PMID:23528677
- Pde4d: ISO PMID:22860212; ISO PMID:33519668
- Ahr (aryl-hydrocarbon receptor): treatment, ISO PMID:32913241
- Mt1: ISO PMID:10884303
- Ndrg4: IMP PMID:21636852
- Pax6: ISO PMID:24114637
- Gjb6 (gap junction protein, beta 6): ISO PMID:21718970
- Sin3a: ISO PMID:24063527
- Hmgb1: IEP PMID:23288172
- Trpm2: ISO PMID:16777714
- Tert: treatment, ISO PMID:21914402
- Nefl: ISO PMID:8726968
- Stat3: ISO PMID:23764464 | exacerbates, ISO PMID:23884942
- Acvrl1: ISO PMID:15781474
- Trpv3: IMP PMID:22284622
- Ngb: ISO PMID:12621155; ISO PMID:16647691 | treatment, IDA PMID:12621155; ISO PMID:23342777
- Dll4: ameliorates, IMP PMID:31927543 | disease progression, ISO PMID:30653356 | treatment, ISO PMID:30258350
- Itgam: IEP PMID:30123113; ISO PMID:19563786 | treatment, ISO PMID:22082476; ISO PMID:23844255; ISO PMID:32407868; 3 more
- Cdk5: treatment, ISO PMID:28254431
- Icam1 (intercellular adhesion molecule 1): treatment, ISO PMID:22379785
- Itgb3: ISO PMID:18638458
- Ppp1r9a: treatment, ISO PMID:21278085
- Rack1: ISO PMID:24007266
- Mecp2: ISO PMID:12421618
- Mbd2: ISO PMID:12421618
- Htra2: ISO from CTD PMID:15306124 | treatment, ISO PMID:19462455
- Prkn: IEP PMID:12415119
- Gamt: ameliorates, IMP PMID:24004504
- Gad1: disease progression, ISO PMID:20659561
- H2ax: treatment, ISO PMID:20830300
- Ager: IEP PMID:23288172; ISO PMID:22528836
- Bad: ISO from CTD PMID:12629175
- Opa1: IEP PMID:22345048 | treatment, ISO PMID:24633199
- Wnk1: ISO PMID:27798271
- Ndrg2: ISO from CTD PMID:23451161
- Ctla4: ISO from ClinVar PMID:27908448
- Flt1: treatment, IDA PMID:17077813
- Esr2: ISO PMID:23593292
- Map3k7: ameliorates, IMP PMID:32078472; IMP PMID:32349637; IMP PMID:32382778; 1 more
- Mfn2: ISO PMID:25147362
- Mir223: ISO PMID:31237865
- Tial1: ISO PMID:10700014
- C3: ISO from CTD PMID:23199288 | treatment, ISO PMID:22004711
- Tnfrsf1a (tumor necrosis factor receptor superfamily, member 1a): ISO PMID:11412877 | treatment, ISO PMID:21868309
- Ppp1r15a: ISO PMID:15255948
- Mbp: ISO PMID:11460777
- Elk1 (ETS transcription factor ELK1): treatment, ISO PMID:17091294
- Atf2: ISO PMID:10077326; ISO PMID:9813301
- Cbl: treatment, ISO PMID:18773943
- F11r: treatment, ISO PMID:22868201
- G6pdx: ISO PMID:22580330
- Mir155: treatment, ISO PMID:33081480
- Daxx: ISO PMID:18096138 | treatment, ISO PMID:17967739
- Dffb: ISO PMID:11425895
- Hspb1: ISO PMID:10559386
- Mbd1: ISO PMID:12421618
- Tlr2: onset, ISO PMID:31056875 | treatment, IEP PMID:22800826
- Hrh2: ISO PMID:16181737
- Cycs: ISO from CTD PMID:11333366
- Mff: treatment, ISO PMID:26116440
- Gja1: ISO PMID:23328809 | treatment, IDA PMID:22812228
- Adamts4: ISO PMID:16630594
- Epo: treatment, ISO PMID:22282883; ISO PMID:24702327
- Atp5f1b: ISO PMID:21950801
- Pten: ISO PMID:12414116
- Crem: ISO PMID:12437578
- Ptgis: treatment, ISO PMID:27834752
- Havcr2: treatment, ISO PMID:24771108
- Pparg: IMP PMID:19221220; ISO PMID:18378216; ISO PMID:18973594
- Robo1: ISO PMID:26764532; ISO PMID:27686659 | disease progression, IEP PMID:23473743
- Mbd3: ISO PMID:12421618
- Vwf: treatment, ISO PMID:22771326
- Keap1: IEP PMID:21075092
- Gsr: treatment, ISO PMID:15525350
- Tlr4: treatment, IEP PMID:22800826
- Slit2: ISO PMID:26764532; ISO PMID:27686659
- Pcna (proliferating cell nuclear antigen): ISO PMID:9757027
- Notch3 (notch 3): ISO from ClinVar PMID:25741868
- Casp9: ISO from CTD PMID:11333366; ISO PMID:15246841; ISO PMID:21712070
- Ptn (pleiotrophin): ISO PMID:9570800
- Ntrk2: treatment, ISO PMID:33227709

Disease: transient cerebral ischemia
A brain ischemia that is characterized by ischemia of brief duration and without resultant tissue death.
Identifier: DOID:224
Synonyms: anterior circulation transient ischemic attack; Brain Stem Ischemia, Transient; Brain Stem Transient Ischemic Attack; Brainstem Transient Ischemic Attack; Brain TIA; Carotid Circulation Transient Ischemic Attack
Parent terms: is a brain ischemia; is a Reperfusion Injury
